Organism: Caenorhabditis elegans
Source: Alliance of Genome Resources disease annotations
Evidence codes: IEA electronic annotation

Associated genes (41):
- srp-2 (Serpin domain-containing protein): implicated via orthology, IEA based on SERPINE1 (Hsa)
- ctl-1 (Catalase-2): marker via orthology, IEA based on CAT (Hsa)
- cyp-25A3 (Cytochrome P450): implicated via orthology, IEA based on CYP3A4 (Hsa)
- ZK1240.1 (RING-type domain-containing protein): implicated via orthology, IEA based on MEFV (Hsa)
- ZK1240.9 (RING-type domain-containing protein): implicated via orthology, IEA based on MEFV (Hsa)
- acn-1 (Inactive angiotensin-converting enzyme-related protein): implicated via orthology, IEA based on ACE (Hsa)
- cyp-13A7 (Putative cytochrome P450 CYP13A7): implicated via orthology, IEA based on CYP3A4 (Hsa)
- pgp-1 (Multidrug resistance protein pgp-1): implicated via orthology, IEA based on ABCB1 (Hsa)
- pgp-2 (ABC-type xenobiotic transporter): implicated via orthology, IEA based on ABCB1 (Hsa)
- ctl-3 (Catalase): marker via orthology, IEA based on CAT (Hsa)
- pgp-14 (P-glycoprotein 14): implicated via orthology, IEA based on ABCB1 (Hsa)
- mthf-1 (putative methylenetetrahydrofolate reductase (NADPH)): implicated via orthology, IEA based on MTHFR (Hsa)
- pgp-3 (Multidrug resistance protein pgp-3): implicated via orthology, IEA based on ABCB1 (Hsa)
- pgp-7 (P-GlycoProtein related): implicated via orthology, IEA based on ABCB1 (Hsa)
- cyp-13A3 (Putative cytochrome P450 CYP13A3): implicated via orthology, IEA based on CYP3A4 (Hsa)
- pgp-4 (P-GlycoProtein related): implicated via orthology, IEA based on ABCB1 (Hsa)
- srp-8 (Serpin domain-containing protein): implicated via orthology, IEA based on SERPINE1 (Hsa)
- cyp-13A8 (Putative cytochrome P450 CYP13A8): implicated via orthology, IEA based on CYP3A4 (Hsa)
- cyp-13A5 (Putative cytochrome P450 CYP13A5): implicated via orthology, IEA based on CYP3A4 (Hsa)
- pgp-8 (P-GlycoProtein related): implicated via orthology, IEA based on ABCB1 (Hsa)
- pgp-5 (P-GlycoProtein related): implicated via orthology, IEA based on ABCB1 (Hsa)
- C28G1.6 (RING-type domain-containing protein): implicated via orthology, IEA based on MEFV (Hsa)
- pgp-12 (P-GlycoProtein related): implicated via orthology, IEA based on ABCB1 (Hsa)
- cyp-13A11 (Cytochrome P450): implicated via orthology, IEA based on CYP3A4 (Hsa)
- cyp-13A1 (Putative cytochrome P450 CYP13A1): implicated via orthology, IEA based on CYP3A4 (Hsa)
- cyp-13B1 (Putative cytochrome P450 cyp-13B1): implicated via orthology, IEA based on CYP3A4 (Hsa)
- cyp-13A12 (Cytochrome P450): implicated via orthology, IEA based on CYP3A4 (Hsa)
- cyp-13A2 (Putative cytochrome P450 CYP13A2): implicated via orthology, IEA based on CYP3A4 (Hsa)
- W01C8.5 (DM13 domain-containing protein): marker via orthology, IEA based on THBD (Hsa)
- cyp-13A6 (Putative cytochrome P450 CYP13A6): implicated via orthology, IEA based on CYP3A4 (Hsa)
- ZK1240.2 (RING-type domain-containing protein): implicated via orthology, IEA based on MEFV (Hsa)
- cyp-13A4 (Putative cytochrome P450 CYP13A4): implicated via orthology, IEA based on CYP3A4 (Hsa)
- cyp-13B2 (Cytochrome P450): implicated via orthology, IEA based on CYP3A4 (Hsa)
- pgp-6 (P-GlycoProtein related): implicated via orthology, IEA based on ABCB1 (Hsa)
- rcs-1 (RING-type domain-containing protein): implicated via orthology, IEA based on MEFV (Hsa)
- ctl-2 (Peroxisomal catalase 1): marker via orthology, IEA based on CAT (Hsa)
- ZK1240.3 (RING-type domain-containing protein): implicated via orthology, IEA based on MEFV (Hsa)
- cyp-25A4 (Cytochrome P450): implicated via orthology, IEA based on CYP3A4 (Hsa)
- pgp-9 (P-GlycoProtein related): implicated via orthology, IEA based on ABCB1 (Hsa)
- cyp-13A10 (Putative cytochrome P450 CYP13A10): implicated via orthology, IEA based on CYP3A4 (Hsa)
- F43C11.8 (RING-type domain-containing protein): implicated via orthology, IEA based on MEFV (Hsa)

Disease: familial Mediterranean fever
An autoinflammatory disease characterized by recurrent episodes of fever and acute inflammation of the membranes lining the abdomen, joints and lungs; that has material basis in mutations in the MEFV gene, which encodes the protein pyrin.
Identifier: DOID:2987
Synonyms: benign paroxysmal peritonitis; Familial Paroxysmal Polyserositis; FAMILIAL PERIODIC FEVER; FMF; Periodic Disease; periodic diseases
Parent terms: is a autosomal genetic disease; is a Hereditary Autoinflammatory Diseases
